Organism: Danio rerio
Source: Gene Ontology annotations
Aspect: molecular function
Evidence codes: IBA biological aspect of ancestor; IEA electronic annotation; ISS sequence or structural similarity

Genes annotated directly (6):
- ddx11: enables, IEA; ISS
- helb: enables, IBA
- helz2a: enables, IBA
- helz2b: enables, IBA
- ighmbp2 (immunoglobulin mu DNA binding protein 2): enables, IEA; IBA
- pif1: enables, IEA; IBA

Genes annotated directly: enables, IEA (5):
dna2, upf1, si:dkey-29j8.3, brip1, twnk

GO term: 5'-3' DNA helicase activity
Unwinding a DNA helix in the 5' to 3' direction, driven by ATP hydrolysis.
Identifier: GO:0043139
Synonyms: 5' to 3' DNA helicase activity; ATP-dependent 5' to 3' DNA helicase activity; ATP-dependent 5'-3' DNA helicase activity
Parent terms: is a DNA helicase activity
